viable small vegetative cell with normal cell growth rate
Schizosaccharomyces pombe, PomBase single-locus phenotype annotations

A cell morphology phenotype in which a vegetatively growing cell is viable and elongates at a normal rate, but divides when a shorter time than normal has elapsed since the previous cell division. Daughter cells therefore have an abnormally low volume. Note that these small viable cells result from a cell cycle size regulation defect.

Identifier: FYPO:0006822
Synonyms: small viable vegetative cell with normal cell growth rate; viable small cell with normal cell growth rate during vegetative growth; viable small vegetative cell with premature mitosis; wee
Parent terms: is a viable small vegetative cell

Genes whose perturbation gives this phenotype (63):
- ace2 (DNA-binding transcription factor Ace2): ace2+ (wild_type, Overexpression, microscopy) PMID:15195092
- act1 (actin): act1-REE (amino_acid_deletion_and_mutation, Not assayed or wild type, microscopy) PMID:41236477
- alp41 (GTP-binding protein involved in beta-tubulin folding Alp41): alp41-5 (amino_acid_mutation, Not assayed or wild type, microscopy) PMID:23576550
- atf1 (Atf-CREB family transcription factor Atf1): atf1+ (wild_type, Overexpression, microscopy) PMID:24728197
- cbf11 (DNA-binding transcription factor, CBF1/Su(H)/LAG-1 family Cbf11): cbf11delta (deletion, microscopy) PMID:26366556; cbf11+ (wild_type, Overexpression, microscopy) PMID:26366556
- cbf12 (DNA-binding transcription factor, CBF1/Su(H)/LAG-1 family Cbf12): cbf12+ (wild_type, Overexpression, microscopy) PMID:26366556
- cdc2 (cyclin-dependent protein kinase Cdk1/Cdc2): cdc2-1w (amino_acid_mutation, Not assayed or wild type, cell growth assay) PMID:872890; cdc2-1w (amino_acid_mutation, Not assayed or wild type, microscopy) PMID:3796591; cdc2-1w (amino_acid_mutation, Not assayed or wild type, microscopy) PMID:17952063; 25 more
- cdc25 (protein tyrosine phosphatase Cdc25): cdc25+ (wild_type, Overexpression, microscopy) PMID:2004705; cdc25+ (wild_type, Overexpression, microscopy) PMID:3955656; cdc25+ (wild_type, Overexpression, microscopy) PMID:1464319; 6 more
- cdr1 (serine/threonine protein kinase (NIM1 family) Cdr1/Nim1): nim1(1-354) (partial_amino_acid_deletion, Overexpression, microscopy) PMID:9135149; mEGFP-cdr1(delta460-482) (fusion_or_chimera, Not assayed or wild type, Other) PMID:31644361; cdr1+ (wild_type, Overexpression, microscopy) PMID:2004705; 2 more
- cdr2 (serine/threonine protein kinase Cdr2): cdr2-S755A (amino_acid_mutation, Not assayed or wild type, microscopy) PMID:24316795; cdr2-delta751-775 (partial_amino_acid_deletion, Not assayed or wild type, microscopy) PMID:24316795; cdr2+ (wild_type, Overexpression, microscopy) PMID:24316795; 3 more
- cig2 (G1/S-specific B-type cyclin Cig2): cig2+ (wild_type, Overexpression, microscopy) PMID:12093738
- cka1 (serine/threonine protein kinase Cka1): cka1-372 (amino_acid_mutation, Not assayed or wild type, microscopy) PMID:30635402
- clp1 (Cdc14 family protein phosphatase Clp1): clp1delta (deletion, microscopy) PMID:18951025; clp1delta (deletion, microscopy) PMID:11448769; clp1delta (deletion, microscopy) PMID:22624651; 2 more
- efm2 (methyltransferase Rrg1): efm2delta (deletion, cell growth assay) PMID:12442907
- git1 (C2 domain protein Git1): git1delta (deletion, microscopy) PMID:16489217
- git3 (G-protein-coupled receptor Git3): git3delta (deletion, microscopy) PMID:22624651; git3delta (deletion, microscopy) PMID:24297439
- git5 (G protein beta subunit Git5): git5delta (deletion, microscopy) PMID:22624651
- git7 (co-chaperone Git7): git7-93 (amino_acid_insertion, Not assayed or wild type, microscopy) PMID:12456004
- gpa2 (heterotrimeric G protein alpha-2 subunit Gpa2): gpa2delta (deletion, microscopy) PMID:1340462; gpa2delta (deletion, microscopy) PMID:22624651; gpa2delta (deletion, microscopy) PMID:24297439
- gpt1 (UDP-glucose--glycoprotein glucosyltransferase Gpt1): gpt1delta (deletion, cell growth assay) PMID:8631292
- gyp3 (GTPase-activating protein Gyp3): gyp3delta (deletion, microscopy) PMID:40931936
- hhp2 (serine/threonine protein kinase (CK1 family) Hhp2): hhp2-7A (amino_acid_mutation, Not assayed or wild type, microscopy) PMID:41354344
- hsp9 (lipid-binding protein Hsp9): hsp9delta (deletion, microscopy) PMID:22182414
- hsp90 (Hsp90 chaperone): hsp90-G84C (amino_acid_mutation, Not assayed or wild type, microscopy) PMID:7813446
- int6 (translation initiation factor): int6delta (deletion, cell growth assay) PMID:11134033
- lkh1 (dual-specificity): lkh1delta (deletion, microscopy) PMID:23376070; lkh1delta (deletion, microscopy) PMID:11741326
- mei4 (DNA-binding forkhead transcription factor, meiotic Mei4): mei4+ (wild_type, Overexpression, microscopy) PMID:17927811
- mob2 (protein kinase activator Mob2): mob2+ (wild_type, Knockdown, microscopy) PMID:12456722
- nif1 (SEL1/TPR repeat protein, protein kinase inhibitor Nif1): nif1delta (deletion, microscopy) PMID:24047646; nif1delta (deletion, microscopy) PMID:9135149; nif1delta (deletion, microscopy) PMID:22624651; 1 more
- nud3 (nuclear movement protein nudc): nud3delta (deletion, microscopy) PMID:22624651
- pab1 (serine/threonine protein phosphatase PP2A regulatory subunit B-55 Pab1): pab1+ (wild_type, Knockdown, microscopy) PMID:26776736; pab1-1 (amino_acid_insertion, Not assayed or wild type, microscopy) PMID:27398807
- pab2 (poly(A)-binding protein Pab2): pab2delta (deletion, microscopy) PMID:22624651
- par1 (serine/threonine protein phosphatase PP2A regulatory subunit B-56 Par1): par1-T73A,T75A (amino_acid_mutation, Not assayed or wild type, microscopy) PMID:42613054; par1+ (wild_type, Overexpression, microscopy) PMID:11707284; par1-T73V,T75V (amino_acid_mutation, Not assayed or wild type, microscopy) PMID:42613054
- pka1 (cAMP-dependent protein kinase catalytic subunit Pka1): pka1delta (deletion, microscopy) PMID:26443240; pka1delta (deletion, microscopy) PMID:9560431; pka1delta (deletion, microscopy) PMID:23551936; 1 more
- plo1 (Polo kinase Plo1): plo1-S402E (amino_acid_mutation, Not assayed or wild type, microscopy) PMID:17952063
- pom1 (DYRK family cell polarity protein kinase Pom1): pom1-KD (amino_acid_mutation, Not assayed or wild type, microscopy) PMID:21703453; pom1-as1 (amino_acid_mutation, Knockdown, microscopy) PMID:24316795; pom1delta305N (partial_amino_acid_deletion, Not assayed or wild type, microscopy) PMID:24316795; 10 more
- pos1 (protein Pos1): pos1delta (deletion, microscopy) PMID:40931936
- ppa2 (serine/threonine protein phosphatase PP2A catalytic subunit Ppa2): ppa2delta (deletion, microscopy) PMID:8389306; ppa2delta (deletion, microscopy) PMID:1756736; ppa2delta (deletion, microscopy) PMID:22624651; 2 more
- ppk18 (serine/threonine protein kinase Ppk18): ppk18-6A-PKA/S6K (amino_acid_mutation, Not assayed or wild type, microscopy) PMID:26776736; ppk18+ (wild_type, Overexpression, microscopy) PMID:26776736; ppk18-2A-S6K (amino_acid_mutation, Not assayed or wild type, microscopy) PMID:26776736; 1 more
- prp2 (U2 small nuclear RNA auxiliary factor small subunit, U2AF-59): mis11-453 (amino_acid_mutation, Not assayed or wild type, microscopy) PMID:7865880
- ptc3 (protein phosphatase PP2C catalytic subunit Ptc3): ptc3::ura4+ (disruption, Not assayed or wild type, cell growth assay) PMID:7859738
- pyp1 (protein tyrosine phosphatase Pyp1): pyp1delta (deletion, microscopy) PMID:17952063; pyp1delta (deletion, microscopy) PMID:1464319; pyp1delta (deletion, microscopy) PMID:22624651; 1 more
- pyp2 (protein tyrosine phosphatase Pyp2): pyp2delta (deletion, microscopy) PMID:17952063
- pyp3 (protein tyrosine phosphatase Pyp3): pyp3+ (wild_type, Overexpression, microscopy) PMID:1464318
- rad24 (14-3-3 protein Rad24): rad24delta (deletion, microscopy) PMID:12399381
- rax2 (cell polarity factor Rax2): rax2delta (deletion, microscopy) PMID:17085965
- rnc1 (RNA-binding protein Rnc1): rnc1delta (deletion, microscopy) PMID:31911490; rnc1(S/T6A) (amino_acid_mutation, Not assayed or wild type, microscopy) PMID:31911490; rnc1(m3KH) (amino_acid_mutation, Not assayed or wild type, microscopy) PMID:31911490
- sgf73 (SAGA complex deubiquitinating submodule subunit Sgf73): sgf73delta (deletion, microscopy) PMID:23697806; sgf73delta (deletion, microscopy) PMID:22624651
- shk1 (PAK-like kinase Shk1): shk1+ (wild_type, Knockdown, microscopy) PMID:9843966; shk1-deltaN276 (partial_amino_acid_deletion, Overexpression, microscopy) PMID:8846783
- skb1 (protein arginine N-methyltransferase Skb1): skb1delta (deletion, microscopy) PMID:9843966
- ski3 (Ski complex TPR repeat subunit Ski3): ski3delta (deletion, microscopy) PMID:22624651
- snf22 (SWI/SNF ATP-dependent chromatin remodeler Snf22): snf22delta (deletion, microscopy) PMID:22624651
- snf5 (SWI/SNF complex subunit Snf5): snf5delta (deletion, microscopy) PMID:22624651
- sol1 (SWI/SNF complex subunit Sol1): sol1delta (deletion, microscopy) PMID:22624651
- SPOM_SPAC27E2.03C (Obg-like ATPase): ola1delta (deletion, microscopy) PMID:22624651
- SPOM_SPBC409.08 (spermine family transporter): SPBC409.08delta (deletion, microscopy) PMID:27188733
- srk1 (MAPK-activated protein kinase Srk1): srk1delta (deletion, microscopy) PMID:15629716
- ssp1 (calcium/calmodulin-dependent (CaMKK) protein kinase Ssp1): ssp1+ (wild_type, Overexpression, microscopy) PMID:24451546
- sty1 (mitogen-activated protein kinase Sty1): sty1-tpx1 (fusion_or_chimera, Not assayed or wild type, microscopy) PMID:37572670; sty1-tpx1-C48S (fusion_or_chimera, Not assayed or wild type, microscopy) PMID:37572670
- tor2 (TORC1 serine/threonine protein kinase Tor2): tor2-51 (unknown, Not assayed or wild type, microscopy) PMID:26776736
- wee1 (protein kinase Wee1): wee1-ts (unknown, Not assayed or wild type, microscopy) PMID:19474789; wee1-as1 (amino_acid_mutation, Not assayed or wild type, microscopy) PMID:23986474; wee1-302 (unknown, Not assayed or wild type, microscopy) PMID:7217015; 26 more
- wis1 (mitogen-activated protein kinase kinase Wis1): wis1-DD (amino_acid_mutation, Not assayed or wild type, microscopy) PMID:19474792; wis1-DD (amino_acid_mutation, Not assayed or wild type, microscopy) PMID:31911490; wis1-DD (amino_acid_mutation, Not assayed or wild type, microscopy) PMID:9614178; 1 more
- zfs1 (zinc finger protein): zfs1delta (deletion, microscopy) PMID:10462526; zfs1delta (deletion, microscopy) PMID:22624651
